Relations of Homo sapiens SGMS2 in MSigDB transcription factor motif sets, through Pathway Commons

SGMS2 has its expression controlled by NHLH1; NR3C1; REPIN1; TCF3; TFAP4; VSX1.